Organism: Homo sapiens
Source: Harmonizome dataset PFOCR Pathway Figure Associations 2023
Set type: pathway

Genes (12):
CYLD TAB1 IRAK4 MYD88 TRAF6 IRAK1 TIRAP TNF IRAK2 TAB2 TRAF2 TRADD

Gene set: PMC2624576__F1
Alternative splicing in the NFKB signaling pathway (Pathway Figure Optical Character Recognition, )
Study: PMC2624576
Link: https://pfocr.wikipathways.org/figures/PMC2624576__F1.html
